Organism: Mus musculus (genes given as human orthologs)
Source: Harmonizome dataset MPO Gene-Phenotype Associations
Set type: phenotype
Association: gene-phenotype associations from phenotyping studies of knockout mice
Measurement: association by various assays depending on phenotype

Genes (8):
- DACT1 (dishevelled binding antagonist of beta catenin 1)
- DLG1 (discs large MAGUK scaffold protein 1)
- FOXD1 (forkhead box D1)
- FOXD2 (forkhead box D2)
- LZTS2 (leucine zipper tumor suppressor 2)
- PDGFRA (platelet derived growth factor receptor alpha)
- ROBO2 (roundabout guidance receptor 2)
- SIX1 (SIX homeobox 1)

Gene set: short ureter
reduced length of the tube that conducts the urine from the renal pelvis to the bladder (Mammalian Phenotype Ontology, MP_0002990)
Link: http://www.informatics.jax.org/searches/Phat.cgi?id=MP:0002990
